CHiP POU5F1-18700969
Mus musculus, Enrichr library ESCAPE

Study: PMID:18700969
Set type: gene sets from embryonic stem cell studies: binding targets, perturbation responses, interactions and screen hits
Resource: http://www.maayanlab.net/ESCAPE/

Genes (567):
Fam162a, Rtel1, Pdgfa, Kdm6b, NM_001024712, Dpf3, NM_007989, NM_001033344, Pttg1ip, Helb, Foxd3, Rps10, NM_010828, Plagl1, Dync1li1, Dnmt3l, NM_153404, Zfp819, NM_001004146, Dennd2c, Rnf125, Gcnt2, Cidea, Pdlim7, Psat1,
NM_010700, Dnpep, NM_011386, Pax6, Tor2a, NM_183088, Rbmxl2, Ppp2r5c, Rcor1, Tgif1, Id3, Pakap, Spry4, Actr3b, G2e3, Ndufb3, Alg8, Map4k4, Blcap, Sephs1, Rab5a, Slc6a15, H3c8, Selenop, Capns1,
NM_009054, Zfp296, Alox5ap, Atp9a, NM_007533, Sox2, Spry2, Swap70, Ndufs6, AI987944, Slc7a3, Msh6, Pkn1, Sall4, Pcyt1b, NM_011938, NM_178083, Anp32a, NM_001033425, Qprt, Phf6, Stmn2, Spred1, NM_175628, Esrrb,
Plin2, Dab2, Tm9sf3, NM_170687, Tex2, Gpa33, Cby1, Ipmk, Ptges, Flot2, NM_010081, Pa2g4, Armcx1, Srgn, H1f2, NM_198645, Tfap4, Lrrc27, Tcf3, Pdlim1, Ccnd1, BC013481, Fkbp4, Zdhhc6, Fam168a,
Eras, Uba2, Slc12a4, Slc38a2, Cdx2, Sumo3, Fam53c, Tmem47, Fam171b, Slc39a14, NM_009506, Eno1, Ngfr, Slc8b1, Vav3, NM_172650, AI840826, Irf6, Dll1, Upp1, Pold3, Polr1has, NM_130450, Pld3, Sacs,
Kif18a, Il17rd, Cdk6, Slc23a2, Ccdc120, NM_008815, Mapk1ip1, Elf3, Set, Tmsb4x, Pgam1, Cldn4, Thy1, BC022145, Pcdhgb6, NM_025891, Nefl, Gstp1, Pacsin1, Dab1, Aph1a, Wwtr1, Cisd1, Ly6e, Zfp428,
MGC79224, Ptgis, Prmt8, Ackr3, Thap2, Gabpa, Epop, NM_001042504, NM_001024854, NM_016761, NM_001024853, Rab4a, NM_001040611, Nqo2, NM_010303, Hk2, NM_021529, NM_010329, Anxa7, Gid8, NM_001035532, Usp46, Phlda1, Tcea3, Tgfbr2,
S1pr2, NM_019912, Fos, Zmym1, Slc2a1, Camk1d, Peg10, Pepf, NM_180599, NM_201395, NM_025274, Cyb561a3, NM_013633, H3c7, Pphln1, NM_001039090, Cds2, Pcgf6, Amhr2, Nat2, NM_021895, Tcl1, NM_027248, Klhl5, Dpys,
Nnat, NM_029639, Ebf1, NM_008452, Inava, Slc25a31, Otx2, Ulk1, NM_146100, Pmaip1, Pou4f2, Sh3gl2, Gsta4, A4galt, Lipg, Myo1c, NM_080633, NM_008591, Rmnd5b, NM_172765, Kit, BC042901, Copz2, Gja1, Id2,
Nfatc4, Dnajc14, Cdca7, Epha2, Timm17b, Dpp4, Ifitm2, Polr1h, Ago1, Ifi30, Mllt6, Zfand1, Exosc5, Rpl27, Pcdhgb5, NM_030113, Shroom3, Sgce, Arhgap1, Lzts2, Cripto, NM_033601, Polr1d, Supv3l1, NM_010207,
Txndc11, NM_009426, Scd2, Gdf3, Akr1b1, Nol9, Fzd5, NM_178216, Zfp263, Trp53, Pcdhgc4, Mthfd2, NM_145851, Dcxr, NM_134005, Rab3il1, Tnip2, Mrpl52, NM_008695, Map2k5, Gemin5, Ifitm1, Prss50, NM_001033573, Ostf1,
Zcrb1, BC028528, Gnas, Mycn, Timm10, Park7, Ahcy, NM_009210, NM_001025430, Gpc4, Snurf, Lpp, Creb3, Nufip2, Eeig1, Tex19.1, Utf1, Eps8l2, Sgk1, Zfp384, Reep3, Pdk1, Cdc50b, Ak3, Chchd10,
Etv5, Ccdc127, Ift81, NM_007829, Dusp10, Dusp6, NM_013611, Yap1, Zfp24, Map2k6, Kctd9, Noa1, NM_177740, NM_010722, Mycl, Magi3, Mrpl13, NM_001042613, Niban1, Igfbp2, NM_001038018, Ephx2, Ubr7, Sh3gl1, Scd1,
Sbk1, Cobl, Acp6, Pcdhgb7, Prdx6, Hck, Pitx2, NM_001035533, NM_009389, Tnfrsf19, Gprc5c, NM_080793, Atp5mc2, Gba1, Tle4, Igf2bp3, NM_009369, L3mbtl2, Hmces, Mkrn1, Bcor, Clns1a, NM_011179, Fam216a, Pdgfc,
NM_010202, Gjb3, NM_010206, NM_008652, Card10, Cenpp, NM_178206, Ooep, Mtfr1, Msantd3, Ypel2, AK122525, Hltf, Pgp, Tulp2, Pmm2, NM_133735, Mtss1, Igsf8, Rlbp1, Hmga2, NM_007858, NM_007706, Pparg, Sesn3,
Rest, NM_001025429, Pou2f1, Myo18a, Fasn, Prps1, Gemin7, Gng3, NM_030244, Snrpn, Mfap3, Tmem125, Phtf2, Gas2l1, Gpd2, Pcdhga9, Lyn, Cwf19l2, Ascl2, Nop9, H3c3, Cbx1, NM_028016, Suox, Pcdhga6,
NM_178207, Fut9, NM_001033530, NM_001042614, HRMT1L3, NM_019713, Patz1, Stx1a, Tubb2b, Slc35a4, Cltc, Cachd1, Stmn3, Atxn3, Dppa3, Pipox, NM_007924, Pura, Lactb2, Cpt1c, Adam9, Brwd1, Yars2, NM_201396, Rif1,
Hsd17b11, Pcdhga10, Spp1, Cpsf4l, Tmc6, Irx2, Mrpl36, Trim13, Stat4, Dst, NM_027259, NM_001040403, Bzw2, Ppp2r2c, NM_145497, Slc25a36, Ankmy2, Stard7, Clic1, Rnaseh2b, Fntb, Sh3bp4, Rpia, Tor1b, Shisa5,
Glo1, Smarcd1, NM_054095, Pfkp, Pik3r3, Msx2, Lefty1, NM_001033261, Slc25a1, Srr, Nfatc2ip, Slco4a1, Acyp2, Mars1, Drc8, Mif, Tln1, Samm50, Dgcr8, NM_011636, NM_183286, 4932441K18, Coro2a, Ier2, NM_001007577,
NM_201601, Ntpcr, NM_019408, NM_001033193, Mbtps2, Emb, Kcnk5, Bmerb1, Atf7ip, Atp5pf, Bcl11a, Nr0b1, Lrpap1, Tbc1d13, NM_019459, Gadd45g, Ptch1, Mef2d, Trim28, Ager, Snai1, Akap12, NM_016715, Sertad2, Numa1,
NM_001024713, Phc1, NM_178203, Mthfd1l, Tor4a, Commd3, Dido1, Orai1, NM_007380, NM_080288, Cuedc2, H3c1, Cmtm8, Dusp1, Tmem186, Pum3, Hexb, Stag1, Ckb, NM_001025428, Slc12a7, Clcn3, NM_023529, Notch4, Pcdhga11,
Rigi, Gid4, Camkv, Hmgn5, Lrrc2, Lims1, NM_175114, Rpap1, Rlim, Mxi1, Parp1, Sh3bgrl3, NM_001037905, Lin28a, Sfrp1, Spc24, NM_178057, NM_028523, Clp1, NM_009556, Hspb1, Txnip, NM_178922, Plin3, Pigo,
Ptch2, NM_009670, Akap19, NM_138751, H2ax, Lpar6, Zfp277, Etv1, NM_177259, Rpl7l1, Fbxo27, Fgd1, Gli1, Scarb2, NM_178204, Pcsk1n, NM_053173
